Organism: Arabidopsis thaliana
Source: miEAA, miRBase Pubmed precursor

microRNAs (24):
ath-MIR2934, ath-MIR4240, ath-MIR447a, ath-MIR447c, ath-MIR5012, ath-MIR5013, ath-MIR5014a, ath-MIR5015, ath-MIR5016, ath-MIR5017, ath-MIR5018, ath-MIR5019, ath-MIR5020a, ath-MIR5020b, ath-MIR5021, ath-MIR5022, ath-MIR5023, ath-MIR5024, ath-MIR5025, ath-MIR5026, ath-MIR5027, ath-MIR5028, ath-MIR5029, ath-MIR868

microRNA set: 21357774
